DG(24:1(15Z)/18:4(6Z,9Z,12Z,15Z)/0:0)
Homo sapiens, Harmonizome dataset HMDB Metabolites of Enzymes

Link: http://www.hmdb.ca/metabolites/HMDB07831
Set type: metabolite
Association: protein-metabolite associations by manual literature curation
Measurement: association by literature curation

Genes (120):
- PNLIP (pancreatic lipase)
- PLCG1 (phospholipase C gamma 1)
- CDS1 (CDP-diacylglycerol synthase 1)
- AWAT2 (acyl-CoA wax alcohol acyltransferase 2)
- DGAT2 (diacylglycerol O-acyltransferase 2)
- MYO9B (myosin IXB)
- STAC2 (SH3 and cysteine rich domain 2)
- CHN1 (chimerin 1)
- ROCK1 (Rho associated coiled-coil containing protein kinase 1)
- PGS1 (phosphatidylglycerophosphate synthase 1)
- AKAP13 (A-kinase anchoring protein 13)
- DGAT1 (diacylglycerol O-acyltransferase 1)
- PLCB3 (phospholipase C beta 3)
- AWAT1 (acyl-CoA wax alcohol acyltransferase 1)
- PRKCA (protein kinase C alpha)
- SGMS2 (sphingomyelin synthase 2)
- PRKCH (protein kinase C eta)
- CHN2 (chimerin 2)
- PLEKHM1P1 (pleckstrin homology and RUN domain containing M1 pseudogene 1)
- RASGRP1 (RAS guanyl releasing protein 1)
- PLCD4 (phospholipase C delta 4)
- DGAT2L6 (diacylglycerol O-acyltransferase 2 like 6)
- PLEKHM3 (pleckstrin homology domain containing M3)
- UNC13B (unc-13 homolog B)
- TRPC7 (transient receptor potential cation channel subfamily C member 7)
- DGKH (diacylglycerol kinase eta)
- PLCH2 (phospholipase C eta 2)
- PNPLA4 (patatin like domain 4, phospholipase and triacylglycerol lipase)
- GAL3ST1 (galactose-3-O-sulfotransferase 1)
- TNS2 (tensin 2)
- DGKI (diacylglycerol kinase iota)
- ARHGAP29 (Rho GTPase activating protein 29)
- DGKB (diacylglycerol kinase beta)
- RAPGEF2 (Rap guanine nucleotide exchange factor 2)
- RASSF1 (Ras association domain family member 1)
- PNPLA3 (patatin like domain 3, 1-acylglycerol-3-phosphate O-acyltransferase)
- PLCE1 (phospholipase C epsilon 1)
- SGMS1 (sphingomyelin synthase 1)
- DGKQ (diacylglycerol kinase theta)
- RASSF5 (Ras association domain family member 5)
- DAGLB (diacylglycerol lipase beta)
- RASGRP3 (RAS guanyl releasing protein 3)
- LIPF (lipase F, gastric type)
- MOGAT1 (monoacylglycerol O-acyltransferase 1)
- UNC13A (unc-13 homolog A)
- PLCD3 (phospholipase C delta 3)
- PRKD1 (protein kinase D1)
- DGKD (diacylglycerol kinase delta)
- CHPT1 (choline phosphotransferase 1)
- STAC3 (SH3 and cysteine rich domain 3)
- PRKCE (protein kinase C epsilon)
- LPL (lipoprotein lipase)
- BRAF (B-Raf proto-oncogene, serine/threonine kinase)
- PLPP3 (phospholipid phosphatase 3)
- PNPLA2 (patatin like domain 2, triacylglycerol lipase)
- PRKD3 (protein kinase D3)
- PLPP2 (phospholipid phosphatase 2)
- DGKG (diacylglycerol kinase gamma)
- CIT (citron rho-interacting serine/threonine kinase)
- ARHGAP45 (Rho GTPase activating protein 45)
- CDC42BPA (CDC42 binding protein kinase alpha)
- PLCZ1 (phospholipase C zeta 1)
- PLCD1 (phospholipase C delta 1)
- LIPE (lipase E, hormone sensitive type)
- PRKCZ (protein kinase C zeta)
- DEF8 (differentially expressed in FDCP 8 homolog)
- PRKCQ (protein kinase C theta)
- LIPG (lipase G, endothelial type)
- PLCG2 (phospholipase C gamma 2)
- UNC13C (unc-13 homolog C)
- ARHGEF2 (Rho/Rac guanine nucleotide exchange factor 2)
- TRPC3 (transient receptor potential cation channel subfamily C member 3)
- CDC42BPG (CDC42 binding protein kinase gamma)
- RASGRP4 (RAS guanyl releasing protein 4)
- PLEKHM1 (pleckstrin homology and RUN domain containing M1)
- DGKZ (diacylglycerol kinase zeta)
- PNLIPRP2 (pancreatic lipase related protein 2 (gene/pseudogene))
- MOGAT3 (monoacylglycerol O-acyltransferase 3)
- KSR2 (kinase suppressor of ras 2)
- VAV3 (vav guanine nucleotide exchange factor 3)
- PRKCG (protein kinase C gamma)
- KSR1 (kinase suppressor of ras 1)
- VAV1 (vav guanine nucleotide exchange factor 1)
- SNTG1 (syntrophin gamma 1)
- PDZD8 (PDZ domain containing 8)
- STAC (SH3 and cysteine rich domain)
- DGKK (diacylglycerol kinase kappa)
- RACGAP1 (Rac GTPase activating protein 1)
- LIPC (lipase C, hepatic type)
- PITPNM1 (phosphatidylinositol transfer protein membrane associated 1)
- MYO9A (myosin IXA)
- CEL (carboxyl ester lipase)
- PNLIPRP3 (pancreatic lipase related protein 3)
- ROCK2 (Rho associated coiled-coil containing protein kinase 2)
- DGKA (diacylglycerol kinase alpha)
- PRKD2 (protein kinase D2)
- DAGLA (diacylglycerol lipase alpha)
- AGK (acylglycerol kinase)
- PNLIPRP1 (pancreatic lipase related protein 1)
- ARHGEF28 (Rho guanine nucleotide exchange factor 28)
- TRPC6 (transient receptor potential cation channel subfamily C member 6)
- PLCH1 (phospholipase C eta 1)
- ARAF (A-Raf proto-oncogene, serine/threonine kinase)
- MOGAT2 (monoacylglycerol O-acyltransferase 2)
- DGKE (diacylglycerol kinase epsilon)
- RAF1 (Raf-1 proto-oncogene, serine/threonine kinase)
- GMIP (GEM interacting protein)
- PRKCD (protein kinase C delta)
- PRKCB (protein kinase C beta)
- PRKCI (protein kinase C iota)
- PLCB4 (phospholipase C beta 4)
- RASGRP2 (RAS guanyl releasing protein 2)
- CDIPT (CDP-diacylglycerol--inositol 3-phosphatidyltransferase)
- PCYT1A (phosphate cytidylyltransferase 1A, choline)
- PLCB2 (phospholipase C beta 2)
- CDC42BPB (CDC42 binding protein kinase beta)
- CDS2 (CDP-diacylglycerol synthase 2)
- PLCB1 (phospholipase C beta 1)
- VAV2 (vav guanine nucleotide exchange factor 2)
- PLPP1 (phospholipid phosphatase 1)
